A549
Homo sapiens, Harmonizome dataset BioGPS Cell Line Gene Expression Profiles

Human lung carcinoma established from an explanted lung tumor which was removed from a 58-year-old Caucasian man in 1972; cells were described to induce tumors in athymic mice and to synthesize lecithin. (BRENDA Tissue and Enzyme Source Ontology, BTO_0000018)

Set type: cell line
Association: gene-cell line associations by differential expression of gene across cell lines
Measurement: gene expression by microarray

High expression (471):
GABRA5, AKR1B10, ANGPTL4, GLI2, KRT7, SIM2, RNF121, THSD7A, SOCS6, LBH, KATNBL1, NR5A2, LINC00312, HPGD, PCDH9, PAPPA, RND1, ABCC3, NTRK3, CSGALNACT1, ALDH1A1, KRT81, ULK2, NRG1, SLC22A3,
TRPC1, B4GALT4, IL15, ATP2A2, PDE8A, DMAC2, TSKU, ZNF337, NF1, ACLY, PFKFB3, URI1, ZBED5, MAP3K8, PGD, CTPS1, TP53I3, DNM1, NCOR2, SMAD7, ALDH3B1, NINL, SMC6, BBS4, PON3,
THBD, COL4A6, GPRIN2, CNTN1, PDE4D, SERPINB9, INSL4, STAT4, SLN, BDKRB2, USP9Y, ZFAND6, AQR, AKR1C3, DGKD, TCIM, C5, YLPM1, AGFG1, TRAM1, AOPEP, EEF1AKMT3, KIF16B, ANTXR1, SLC16A4,
LMCD1, RNF111, MYO1E, PAPOLG, ABCA4, RBKS, PARD3, AKR1C1, FOCAD, AKR1C2, POLD4, C10orf88, SLC4A7, G6PD, APPL2, IGFBP4, ST3GAL5, TNFAIP2, VPS13C, CYP24A1, ARSL, ABCC2, CDH4, GABRB3, GREM1,
SLC3A1, TM4SF20, RASSF2, ZNF223, DZANK1, AADAC, TRAPPC12, PON2, NEDD4, SEC11A, NCOR1, MORC4, CA12, SCRT1, SMOX, KCTD9, PHKA1, DMXL2, SRC, ZMYND11, MKKS, PAK4, RPL28, IMMT, GARRE1,
CYFIP1, ZFHX3, HERC4, UGDH, GALNT10, COL4A5, EP400, TRIM68, KLHL29, PDE8B, RPH3AL, CXCL5, UPK1B, SNAP25, RALGPS1, LACTB2, B9D2, ABCC1, NEDD9, ROR1, ZFP36L1, UQCRFS1, ASXL2, HSPA2, ADD2,
TRMT61B, SLC22A5, TTC31, TMEM147, TMCC1, MEGF9, SARS2, TNFRSF1A, FBXO21, HADHB, NTS, F2RL1, DPY19L1P1, TBC1D5, AKAP10, PMEPA1, IPO7, NAB1, ABCG2, GCNT3, FGB, NBEA, GGTLC1, EDN1, ALDH3A1,
SLC47A1, BAAT, ULK1, SLC29A3, JAK1, PAQR5, MTUS1, WDCP, PLEKHA1, PODXL, ACSF2, TRPA1, ZNF574, KYNU, FN3KRP, RAI14, LGSN, RAB5C, DAZAP2, PIGB, SIK1, PTGS2, HMBOX1, OLFML1, CDH16,
IFT140, ASCC1, EML1, FGD6, TKT, SPTSSA, TPM1, ITGB5, COL7A1, SHTN1, NPAS2, TBCB, MLH3, IL11, RDX, JADE1, DYNC1I2, SLIT3, FADS1, PPM1B, IFT81, HERC2, PBX1, TASP1, BEAN1,
NCOA1, ALX1, JCAD, NR0B1, EBLN2, PDGFD, GRB14, RABL3, MAP3K12, SPATA20, OSGIN2, GGT1, DDX10, VPS33B, TBC1D2B, SDF2, RFK, EVPL, ALDH3A2, BTG1, SMARCC2, ZMIZ1, RPS16, EHBP1, HGSNAT,
KATNIP, MTCL1, GCLC, MAP2K4, NPEPPS, PIGA, TMEM41B, GGNBP2, USP3, PCTP, CEP112, MFGE8, GTF2E1, SMAD3, HJURP, S100A12, KRT2, CPD, NHLRC2, SNX6, CHD9, WDHD1, CAPRIN2, ZNHIT3, TBC1D8,
CHRNA5, KIAA0485, IFNA4, CASD1, HCRT, INPP4A, NACA, COX6B1, RPL26, THG1L, TMEM156, KIFC3, ZC3H12A, SULT2B1, GABRE, GLI1, APOC1, MTMR11, CCN5, TRIM9, ACSM3, SYNDIG1, TUBG2, NLRP2, LTA4H,
NAP1L1, FBXO11, GALNT1, ECH1, ME3, HNF1B, ZNF623, SPR, MOGAT2, EFL1, MARF1, PTPN9, AMIGO2, NETO2, GRAMD1B, PRPF8, DSTNP2, TTC17, TNS1, ZZEF1, RPS27L, PHF20L1, HIP1, TFG, CRB1,
UGP2, DYRK4, NPEPL1, SIGIRR, VRK2, LXN, LINC00474, ATXN2, RSL24D1, BICC1, EPHB2, RASL12, P2RX2, SEPTIN2, MTNR1A, MCHR1, MPHOSPH9, CRIP1, FLNB, INVS, PFKP, RAB3B, NIT2, SFRP4, ITGB6,
SLCO1B3, AHNAK2, TNS3, WIPF2, KIAA0753, RPGRIP1L, SLC17A3, CIB1, RBM34, CDC42BPB, MPDZ, IGFBP1, CHD5, CES1, FGG, MB, FAM120C, RGS17, EFNA5, BCAS3, MMP7, CA8, FA2H, INAVA, DHRS3,
RO60, SRY, GSAP, SMARCA1, BAZ2B, HMG20A, CEP68, COX7A2L, TAAR3P, VPS54, DHX40, LPGAT1, DUSP1, EPB41L1, KIF3C, PCDHB1, DRD4, HARS2, ELF3, ACTN4, SLC48A1, NR3C1, USP8, TSEN34, TOP2A,
SEC23A, ADA, NCBP3, ADGRG6, AHCYL1, CAPNS1, MARCO, TAF15, AREL1, LINC01558, PDCD5, BCL3, PGRMC2, ANKEF1, CSRNP3, COL5A1, ITSN2, PADI2, CRYZ, PDCD6IP, PUDP, COMMD10, RPS6KA3, STAU2, CRNN,
LIM2, ANXA2P2, MID1, KCNJ10, CRIPT, TOM1L1, PUM2, HNRNPUL1, RUFY2, LRRN2, TP63, ENO3, FOXA2, TANC2, EYA2, EML4, ACACA, MATN3, MC5R, DIAPH2, STX8, NEK9, PNMA8A, EHD3, LRP4,
TIA1, ANKFY1, MAT2A, NQO1, EIF3K, AKAP12, TRAPPC6A, ROCK2, SYNPO, MRTFB, PCGF2, IQCK, ITGAV, ALG13, RNASE6, MAP4K3, TACC2, KIF18A, GLOD4, DDX52, BTN1A1

Low expression (460):
VPS9D1, AIRE, GCAT, ATP13A1, LRIG2, CD248, FARSA, CEPT1, LYPLA2P1, YIPF2, SDF4, GUF1, TIMM44, PPIL2, RNF25, NUTF2, SLC35E1, RING1, CHPF2, PAK1IP1, SLC8B1, RPN1, THOP1, OGFR, GTF2F1,
NAPG, IFI30, TSPYL2, GPR137, ASB6, ATP6V1A, GOLGA2, VPS11, PNMT, ACOT8, AGPAT3, FANCE, BAHD1, STT3A, RBBP4, CSNK1G2, PRODH, CDC37, AKIP1, LSM12, SKIC2, TMEM222, RIOK3, NOS1AP, HK2,
UPF1, LMF2, SPPL2B, NUDT3, DGKZ, KLHDC3, OAZ1, FBXO42, DBT, UTP11, GUK1, DXO, ISG15, HP1BP3, POLR3C, CDC5L, ZMAT5, RNASE3, DEPDC5, HDAC11, GMIP, PIGQ, TBCC, NOC2L, PI3,
EIF4G1, YJU2B, DCAF15, WDR46, SZRD1, ESS2, ATP6V0C, ROBO3, ATP6V0B, C11orf68, LIAS, ATP6V0D1, MED28, PSMB2, OSGEP, SCNM1, PFKL, GRAMD4, SNRPC, RNF115, XPO6, ELOA, ABHD17A, MTO1, ARHGEF2,
BCAS2, ELK1, NADK, CDC42, TRMT1, EIF3G, LSS, MRPS18A, AGFG2, RUBCN, ZDHHC3, ILF3, CLTB, HYOU1, ABHD11, BBLN, UROD, GNL2, FPGS, SENP5, SCAMP2, TRIM25, VARS1, UBE2G2, SUGP1,
SAFB2, HMGXB3, ARPC5L, GLI3, SBF1, PRKAA1, PDAP1, AKAP8L, USP20, H4C11, PPIB, PPP1R11, AP3D1, PGAP6, MED16, MXD4, POLR2E, LAMP1, ASL, NUP50, SAFB, NCLN, KLHL21, DNM2, UBN1,
DR1, CD2BP2, TMEM259, GTPBP3, DDOST, ANKRD11, ARPC4, KAT5, DPM2, RXRB, BAP1, GTPBP2, APBA3, HBE1, PCBP4, RNF24, DCTN5, ALG3, VPS52, TRAPPC2L, SNRPD3, NIPAL2, GNAI2, CUTA, WIZ,
WDR25, LYPLA2, RANBP3, GMEB2, PLEKHM2, RPP14, INTS5, PRPF6, SMARCA4, ZBTB43, TBP, KDM4B, UBXN7, SH3GL1, SEC61A1, GAB2, PUS3, PES1, CD320, MPC1, TPMT, PKD1, CD82, CITED2, TPRA1,
DHCR24, ARID5B, EIF2S3, CDV3, ZNF358, SNAP29, HLA-G, FKBPL, FIP1L1, MMP14, PEX16, ZBTB17, USH1C, XIAP, YIPF3, PELI1, COPG1, BABAM1, RALA, BAG6, GADD45GIP1, SC5D, MYDGF, TMA7, TIMM10B,
CTNNB1, HLA-F, GTF2B, BCL7C, TOMM34, THAP7, PRDX2, ZNF468, IFT56, ABCF1, RTCA, MBD3, HOXD9, HBS1L, COPE, UCHL3, ARFGAP2, COLGALT1, HAX1, GET3, SLC66A2, SGSM3, MFN2, MEAF6, SLC25A17,
UBA52, DNAJC8, PPP4C, SRPRB, PLA2G15, DHX16, GLTP, LSM7, RAB3IL1, PPP2R2B, C2CD2L, FUS, ZGPAT, SUSD4, GARS1, MAN2B1, SARS1, TMED1, FAM174C, INTS15, ILRUN, PRRC2A, PPID, GSK3B, BCL10,
ATF7IP, LAP3, WDR18, CACTIN, PARK7, ING1, AP1B1, HIRA, TAF11, SPCS3, IGHG1, NCKIPSD, KLC2, SAP30, CPNE6, CYB5R1, CLPP, XAB2, CALR, BANP, TMEM204, CISD1, CUEDC1, TSC22D4, CCDC85C,
CBFB, QTRT1, COQ7, ZNF266, SLC35A3, POLDIP3, PPIF, YRDC, RMDN3, TINAGL1, MRTO4, RNF114, CRCP, SERF2, EXTL3, ZMIZ2, GAPVD1, POGLUT1, NDUFA7, COA7, CIAO3, LIN7C, INTS7, ZNF253, GPR153,
BSG, IL17RC, PDE4DIP, CSNK2B, SFMBT1, YBX1, MMP9, RALY, TGFBR3, TMEM33, GBA1LP, MAGOH, PHF1, SNAPC2, IGF2R, AMPD2, SRPRA, PAM16, SEC22B, OPRL1, RNF126, SNRNP40, GRK2, CAMTA2, RSRC2,
OXCT1, NELFCD, SNAP23, HLA-B, INPPL1, ZHX2, DOHH, CNPY2, RAB17, R3HDM4, SMPD1, PRIM2, PLEKHJ1, RAD23A, STAG1, RPN2, DNAJA2, HLA-C, CAPZA1, PPT1, SLC68A1, PLAGL2, PCGF1, FBXO9, MYO9B,
UTP20, PLA2G12A, SSR1, EIF3I, YARS1, NDUFS2, TOR3A, ABHD17B, UAP1L1, NDUFB7, GNB2, RAP1A, SYNCRIP, CDK9, TXNIP, MED27, ZFPL1, NUDT4, RWDD1, RASSF1, PPIG, TXN2, TTLL12, RFXANK, LIMA1,
EIF4EBP2, ITCH, ZBTB48, WLS, NUDCD3, LARS2, B3GAT3, WWP2, TARS1, MAD1L1, ZNF430, EPHB3, EFNA4, PSPH, PDIA3, PHLDB1, WDR70, YKT6, CNBP, MRPL2, TRAF3IP2, PFDN6, URGCP, EDC3, UBFD1,
NSMF, ZNF276, ADAM15, MSL2, POLR1C, MRPS18B, GLRB, AKIRIN1, CHIC2, GTF2H4, GCC1, TRIM45, TUBGCP4, TOLLIP, NCDN, NDUFS7, TSR3, KLHL18, BRD4, TCF3, IPO13, VGLL4, HAUS3, DNAJC15, NVL,
SGTA, BLTP2, CPQ, TJAP1, PPAN, TMED5, TBCCD1, TENT5A, DAXX, TFDP1
